isolated growth hormone deficiency
Danio rerio, Alliance of Genome Resources disease annotations

A hypopituitarism characterized by abnormally low levels, absence or impaired function of growth hormone in the absence of abnormalities in other pituitary hormones.

Identifier: DOID:0060870
Synonyms: congenital IGHD; congenital isolated GH deficiency; congenital isolated growth hormone deficiency; familial isolated growth hormone deficiency; Growth Hormone Deficiency Dwarfism; Hypophysial Dwarf
Parent terms: is a Dwarfism; is a Endocrine Bone Diseases; is a hypopituitarism
Child terms with annotated genes: isolated growth hormone deficiency type II (3); isolated growth hormone deficiency type IA (5); isolated growth hormone deficiency type IB (6); isolated growth hormone deficiency type III (1); combined or isolated pituitary growth hormone deficiency 7 (1)
Evidence codes: IEA electronic annotation

Associated genes (14):
- gh1 (growth hormone 1): implicated via orthology, IEA based on GH1 (Hsa), Gh1 (Rno)
- ghra (growth hormone receptor a): implicated via orthology, IEA based on GHR (Hsa)
- ghrb (growth hormone receptor b): implicated via orthology, IEA based on GHR (Hsa)
- ghrhra (growth hormone releasing hormone receptor a): implicated via orthology, IEA based on GHRHR (Hsa)
- ghrhrb (growth hormone releasing hormone receptor b): implicated via orthology, IEA based on GHRHR (Hsa)
- ghrhrl (growth hormone releasing hormone receptor, like): implicated via orthology, IEA based on GHRHR (Hsa), Ghrhr (Rno)
- ghsra (growth hormone secretagogue receptor a): implicated via orthology, IEA based on GHSR (Hsa)
- ghsrb (growth hormone secretagogue receptor b): implicated via orthology, IEA based on GHSR (Hsa)
- igfals (insulin like growth factor binding protein, acid labile subunit): marker via orthology, IEA based on IGFALS (Hsa)
- smtla (somatolactin alpha): implicated via orthology, IEA based on GH1 (Hsa)
- smtlb (somatolactin beta): implicated via orthology, IEA based on GH1 (Hsa)
- sox3 (SRY-box transcription factor 3): implicated via orthology, IEA based on SOX3 (Hsa)
- spag17 (sperm associated antigen 17): implicated via orthology, IEA based on SPAG17 (Hsa)
- tg (thyroglobulin): implicated via orthology, IEA based on Tg (Rno)

Further genes annotated to more specific terms (4):
btk, dna2, ghrh, rnpc3
